Streptomyces actuosus: curated Gene Ontology annotations
Source: UniProt-GOA
Evidence codes: EXP inferred from experiment; IDA direct assay

defense response to Gram-negative bacterium (biological process, GO:0050829)
- nosM (Nosiheptide precursor): involved in, IDA PMID:7379912

defense response to Gram-positive bacterium (biological process, GO:0050830)
- nosM: involved in, IDA PMID:21836384; involved in, IDA PMID:7379912

negative regulation of translational elongation (biological process, GO:0045900)
- nosM: involved in, IDA PMID:7038038; involved in, IDA PMID:12954336

23S rRNA (adenosine(1067)-2'-O-ribose)-methyltransferase activity (molecular function, GO:0030743)
- nshR (23S rRNA (adenosine(1067)-2'-O)-methyltransferase): enables, EXP PMID:20550164

large ribosomal subunit rRNA binding (molecular function, GO:0070180)
- nosM: enables, IDA PMID:18406324
